Organism: Homo sapiens
Source: Probes & Drugs

Targets (8):
- ALDH1A1 (aldehyde dehydrogenase 1 family member A1): biochemical pActivity 4.45
- ALOX5 (arachidonate 5-lipoxygenase): biochemical pActivity 4.89
- BACE1 (beta-secretase 1): biochemical pActivity 7.46
- FFP: biochemical pActivity 4.3
- GAA (alpha glucosidase): biochemical pActivity 4.45
- KDM4E (lysine demethylase 4E): biochemical pActivity 4.65
- MAPT (microtubule associated protein tau): biochemical pActivity 4.4
- TGR: biochemical pActivity 5.45

Compound: Hydroxytyrosol
